Organism: Homo sapiens
Source: MSigDB 2026.2.Hs, GO biological process

Members (216):
ABCA7, ABL1, ADGRB1, ADIPOQ, ADORA1, ADORA2A, AGER, AHSG, AIF1, ALOX15, ANO6, ANXA1, ANXA11, ANXA3, APOA1, APOA2, APPL1, APPL2, ARAP1, ARHGAP12, ARHGAP25, ARL8B, AXL, AZU1, BECN1,
BIN2, BLTP1, BTK, C2, C3, C4A, C4B, C4BPA, C4BPB, CALR, CAMK1D, CCL2, CD14, CD300A, CD300LF, CD302, CD36, CD47, CD5L, CD93, CDC42, CEACAM4, CFB, CFP, CLCN2,
CLEC7A, CLN3, COLEC10, COLEC11, COLEC12, CORO1A, CORO1C, CRP, CRYBA1, CSK, CYBA, DNASE2, DOCK1, DOCK2, DYSF, ELANE, ELMO1, F2RL1, FCER2, FCGR1A, FCGR1BP, FCGR2A, FCGR2B, FCGR2C, FCN1,
FCN2, FCN3, FGR, FPR2, FYN, GAS6, GATA2, GSN, GULP1, GZMK, HAVCR1, HCK, HMGB1, ICAM4, IFNG, IL15, IL15RA, IL2RB, IL2RG, ITGA2, ITGAM, ITGAV, ITGAX, ITGB1, ITGB2,
ITGB3, JMJD6, LBP, LDLR, LEP, LEPR, LETMD1, LIMK1, LMAN2, LRP1, LTAP1, LYAR, LYN, MARCO, MASP1, MASP2, MBL2, MEGF10, MERTK, MESD, MFGE8, MIR17, MIR181B1, MIR183, MIR20A,
MSR1, MST1R, MYD88, MYH9, MYO18A, MYO1G, NCF2, NCF4, NCKAP1L, NOS2, NR1H3, P2RY6, PAK1, PECAM1, PIKFYVE, PIP4P2, PIP5K1A, PIP5K1C, PLA2G5, PLA2G6, PLCG2, PLD2, PLD4, PLPP4, PLSCR1,
PRKACA, PRKCD, PRKCE, PRTN3, PTK2, PTPRC, PTPRJ, PYCARD, RAB11FIP2, RAB14, RAB20, RAB27A, RAB31, RAB34, RAB39A, RAB7A, RAB7B, RAC1, RACK1, RAP1A, RARA, SCARB1, SFTPA1, SFTPD, SH3BP1,
SIRPA, SIRPB1, SIRPG, SLC11A1, SNX3, SOD1, SPACA3, SPHK1, SRC, SRPX, STAP1, STAT3, SYK, SYT11, SYT7, TAFA4, TGFB1, TGM2, THBS1, TICAM2, TIMD4, TLR2, TLR4, TM9SF4, TMEM175,
TREM2, TUB, TULP1, TYRO3, TYROBP, VAMP7, VAV1, VAV2, VAV3, VIPAS39, VPS33B, XKR4, XKR6, XKR7, XKR8, YES1

Gene list: GOBP_PHAGOCYTOSIS
phagocytosis
Exact source: GO:0006909
